Organism: Mus musculus
Source: MSigDB 2026.2.Mm, GO biological process

Members (162):
Enpp3 Trem2 Parp1 Mefv F2rl1 Prkdc Zc3hav1 Trim30a Usp17le Adcy7 Rsad2 Src Rnf125 Tarbp2 Ubqln1 Trex1 Znfx1 Usp15 Ankrd17 Gnas Tlr6 Dhx33 Riok3 Hspa1a Lamp2
Rtn4 Ptpn22 Syk Dhx58 Zdhhc12 Plcg2 Rab7b Prmt5 Egfr Pum2 Itch Brcc3dc Eif2ak2 Ddx60 Trim11 Mul1 Nlrc3 Smpdl3a Or6a2 Ppp2ca Banf1 Mavs Zdhhc9 Sec14l1 Fbxl2
Nek7 Rnf39 Cd36 Ptprs Zcchc3 Wdfy1 Dhx35 Btk Nop53 Gpatch3 Lats2 Msr1 Mapk8 Tasl Hspa1b Ifi207 Prkd1 Herc6 Irgm2 Gbp5 Mark4 Akt1 Zdhhc3 Casp4 Nploc4
Abhd17a Irgm1 Hcfc2 Slc46a2 Nlrp3 Znrf4 Cd300ld3 Trim10 Nek9 Kcnk6 Tlr4 Spsb3 P2rx7 Slc15a2 Abhd8 Cul5 Gbp2 Sirt2 Erbin Oasl1 Rnf170 Cptp Tlr3 Ddx3x Sting1
Znrf1 Pikfyve Myo1f Ppt1 Casr Slc19a1 Zdhhc5 Ppp6c Trim65 Tab1 Hspa8 Peli2 Hdac6 Zdhhc18 Casp1 Map3k7 Lyplal1 Zdhhc1 Pcbp2 Kcnk13 Nagk Trim15 C1qbp Trim3 Cgas
Peli3 Trim69 Ufd1 Usp18 Gramd4 Slc15a3 Fam120a Nlrx1 Tnfaip3 Kat2a Tspan6 Lyn Myd88 Tirap Treml4 Atat1 Lats1 Hmgb1 Peli1 Slc15a4 Brcc3 Pld3 Aurkb Aars2 Trim31
Ogt Pum1 Pld4 Csnk1a1 Marchf5 Tax1bp1 Tlr9 Tkfc Usp50 Stmp1 Igtp Rictor

Set: GOBP_REGULATION_OF_CYTOPLASMIC_PATTERN_RECOGNITION_RECEPTOR_SIGNALING_PATHWAY
regulation of cytoplasmic pattern recognition receptor signaling pathway
Exact source: GO:0039531
